mitotic spindle assembly
Candida parapsilosis CDC317, Gene Ontology annotations

Mitotic bipolar spindle assembly begins with spindle microtubule nucleation from the separated spindle pole body, includes spindle elongation during prometaphase, and is complete when all kinetochores are stably attached the spindle, and the spindle assembly checkpoint is satisfied.

Identifier: GO:0090307
Synonyms: spindle assembly involved in mitosis
Parent terms: is a mitotic spindle organization; is a spindle assembly; part of mitotic sister chromatid segregation
Child terms with annotated genes: mitotic spindle midzone assembly (1); mitotic spindle formation (spindle phase one) (1)
Aspect: biological process
Evidence codes: IEA electronic annotation

Genes annotated directly: acts upstream of or within, IEA (5):
- AFL1 (inositol polyphosphate kinase)
- CMD1 (calmodulin)
- CPAR2_201100 (uncharacterized protein)
- CPAR2_204760 (uncharacterized protein)
- CPAR2_805780 (uncharacterized protein)

Further genes annotated to more specific terms (2):
- TUB4 (gamma-tubulin)
- NUF2 (kinetochore-associated Ndc80 complex subunit)
